Organism: Mus musculus
Source: Mouse Genome Informatics, Mammalian Phenotype annotations of single-gene genotypes

Genes whose perturbation gives this phenotype (4):
- Ccdc88a (coiled coil domain containing 88A): Ccdc88a<tm1Mat>/Ccdc88a<tm1Mat> PMID:21632933; Ccdc88a<tm3.1Mat>/Ccdc88a<tm3.1Mat> PMID:21632933
- Dab1 (disabled 1): Dab1<tm1Cpr>/Dab1<tm1Cpr> PMID:17494763
- Itga6 (integrin alpha 6): Itga6<tm1Egl>/Itga6<tm1Egl> PMID:9742403
- Plxnb2 (plexin B2): Plxnb2<tm1Matl>/Plxnb2<tm1Matl> PMID:23175841

Phenotype: abnormal neuronal precursor cell migration
any anomaly in the orderly movement of a neuroblast embryonic cell from one site to another during development
Identifier: MP:0030956
Synonyms: abnormal neuroblast cell migration; abnormal neuroblast migration; abnormal neuronal progenitor cell migration
Parent terms: is a abnormal neuronal migration
